Organism: Homo sapiens
Source: Enrichr library GWAS Catalog 2025
Set type: genes mapped to variants associated with a trait
Resource: https://www.ebi.ac.uk/gwas

Genes (64):
SLC35C1 HELZ HMGCLL1 FANK1 SGCB SCN11A FABP4 BACH1 PLIN3 NSUN2 YEATS2 MYCBPAP RPS29 FBXL7 CRYBG1 TRMT5 IRX6 ZC3H14 ERMAP MGST1 DAOA THNSL2 CDH9 NCAM2 EYA4
TP73 CRY2 PARL SRD5A1 TLE1 DKK3 COL14A1 CARMIL1 ZFP42 TSBP1 TBX5 SERTAD2 WDR49 DNAH5 TYW3 ALCAM PADI2 TSHR ADAM12 ATG5 SLC22A8 EML1 HAPLN1 PEBP4 MYO3B
PDLIM5 CADM2 LARGE1 ADCY2 LRRC47 PSAT1 ZDHHC17 SIGLEC1 SV2C CCDC27 GPC6 IGFBP5 MAGI2 RANBP17

Gene list: VISCERAL FAT
